microRNA set: AC010677.5
Species: Homo sapiens
Database: miEAA, NPInter precursor

microRNAs (3):
hsa-mir-148b, hsa-mir-6807, hsa-mir-148a
